parietal foramina
Homo sapiens, DISEASES (Jensen lab), knowledge channel; confidence from 1 to 5

An inherited neural tube defect that is characterized by enlarged openings in the parietal bones of the skull, has material basis in mutation in the ALX4 gene or MSX2 gene.

Identifier: DOID:0060285
Synonyms: Caitlin marks; Catlin marks; Cranium Bifidum, Hereditary; Cranium Bifidum Occultum; Enlarged Parietal Foramina; foramina parietalia permagna
Parent terms: is a neural tube defect; is a Encephalocele

Genes annotated directly (2):
- ALX4 (ALX homeobox 4): confidence 5, MedlinePlus
- MSX2 (msh homeobox 2): confidence 5, MedlinePlus
